Set: siRNA processing
Species: Homo sapiens
Database: Harmonizome dataset GO Biological Process Annotations 2023
Description: Cleavage of double-stranded RNA to form small interfering RNA molecules (siRNAs) of 21-23 nucleotides, in the context of RNA interference. (Gene Ontology, GO_0030422)
Link: http://amigo.geneontology.org/amigo/term/GO_0030422
Set type: biological process
Association: gene-biological process associations from curated gene annotations
Measurement: association by literature curation

Genes (8):
PRKRA, TERT, DICER1, TSN, TARBP2, AGO2, HENMT1, TSNAX
